Pathway: endocytosis pathway
Species: Homo sapiens
Database: Rat Genome Database Pathway Ontology annotations
Description: The endocytic pathway allows for recycling of cargo delivered via the exocytic or secretory routes, uptake of nutrients, internalization of receptors and also, the engulfing of dying cells or of material foreign to the cell. Endocytosis can be subdivided into four pathways: clathrin-mediated and caveolae-mediated endocytosis, micropinocytosis and phagocytosis. Endosomes and lysosomes are central endocytic components responsible for sorting, recycling, or degradation of cargo, as necessary.
Identifier: PW:0000281
Parent terms: is a cellular trafficking cycle pathway
Child terms with annotated genes: clathrin-mediated endocytosis pathway (1); altered endocytosis pathway (2); endosomal pathway (19)
Evidence codes: IEA electronic annotation

Genes annotated directly: IEA from KEGG (199):
ACAP1, ACAP2, ACAP3, ADRB1, ADRB2, ADRB3, AGAP1, AGAP2, AP2A1, AP2A2, AP2B1, AP2M1, AP2S1, ARAP1, ARAP2, ARAP3, ARF6, ARFGAP1, ARFGAP2, ARFGAP3, ARRB1, ARRB2, ASAP1, ASAP2, ASAP3,
CAV1, CAV2, CAV3, CBL, CBLB, CBLC, CCR5, CDC42, CHMP1B, CHMP2A, CHMP2B, CHMP4A, CHMP4B, CHMP4C, CHMP5, CHMP6, CLTA, CLTB, CLTC, CLTCL1, CSF1R, CXCR1, CXCR2, CXCR4, DNAJC6,
DNM1, DNM1L, DNM2, DNM3, EEA1, EGF, EGFR, EHD1, EHD2, EHD3, EHD4, EPN1, EPN2, EPN3, EPS15, ERBB3, ERBB4, F2R, FGFR2, FGFR3, FGFR4, FLT1, FOLR1, FOLR2, FOLR3,
GIT1, GIT2, GRK1, GRK2, GRK3, GRK4, GRK5, GRK6, GRK7, HGS, HLA-A, HLA-B, HLA-C, HLA-E, HLA-F, HLA-G, HRAS, HSPA1A, HSPA1B, HSPA1L, HSPA2, HSPA6, HSPA8, IGF1R, IL2RA,
IL2RB, IL2RG, IQSEC1, IQSEC2, IQSEC3, ITCH, IZUMO1R, KDR, KIT, LDLR, LDLRAP1, MDM2, MET, MVB12A, MVB12B, NEDD4, NEDD4L, NTRK1, PARD3, PARD6A, PARD6B, PARD6G, PDCD6IP, PDGFRA, PIP5K1A,
PIP5K1B, PIP5K1C, PIP5KL1, PLD1, PLD2, PML, PRKCI, PRKCZ, PSD, PSD2, PSD3, PSD4, RAB11A, RAB11B, RAB11FIP1, RAB11FIP2, RAB11FIP3, RAB11FIP4, RAB11FIP5, RAB22A, RAB31, RAB4A, RAB5A, RAB5B, RAB5C,
RAB7A, RABEP1, RBSN, RET, RHOA, RNF41, RUFY1, SH3GL1, SH3GL2, SH3GL3, SH3GLB1, SH3GLB2, SH3KBP1, SMAD2, SMAD3, SMAD6, SMAD7, SMAP1, SMAP2, SMURF1, SMURF2, SNF8, SRC, STAM, STAM2,
STAMBP, TFRC, TGFB1, TGFB2, TGFB3, TGFBR1, TGFBR2, TRAF6, TSG101, USP8, VPS25, VPS28, VPS36, VPS37A, VPS37B, VPS37C, VPS37D, VPS45, VPS4A, VPS4B, VTA1, WWP1, ZFYVE16, ZFYVE9

Further genes annotated to more specific terms (19):
- ANKRD27 (ankyrin repeat domain 27)
- DNAJC13 (DnaJ heat shock protein family (Hsp40) member C13)
- WASHC4 (WASH complex subunit 4)
- VPS26A (VPS26 retromer complex component A)
- SNX5 (sorting nexin 5)
- WASHC5 (WASH complex subunit 5)
- SNX6 (sorting nexin 6)
- TBC1D5 (TBC1 domain family member 5)
- VPS26B (VPS26 retromer complex component B)
- SNX3 (sorting nexin 3)
- VPS29 (VPS29 retromer complex component)
- WASHC1 (WASH complex subunit 1)
- WASHC2A (WASH complex subunit 2A)
- WASHC3 (WASH complex subunit 3)
- SNX27 (sorting nexin 27)
- VPS35 (VPS35 retromer complex component)
- FCGR2B (Fc gamma receptor IIb)
- SNX1 (sorting nexin 1)
- SNX2 (sorting nexin 2)
